Disease: autosomal recessive nonsyndromic deafness 124
Species: Mus musculus
Database: Alliance of Genome Resources disease annotations
Description: An autosomal recessive nonsyndromic deafness characterized by congenital progressive sensorineural hearing loss that has material basis in homozygous or compound heterozygous mutation in the PKHD1L1 gene on chromosome 8q23.
Identifier: DOID:0070676
Synonyms: autosomal recessive deafness 124; AUTOSOMAL RECESSIVE NONSYNDROMIC HEARING LOSS 124; DFNB124; PKHD1L1-RELATED DISORDER
Parent terms: is a autosomal recessive nonsyndromic deafness
Evidence codes: IEA electronic annotation

Associated genes (1):
- Pkhd1l1 (polycystic kidney and hepatic disease 1-like 1): implicated via orthology, IEA based on PKHD1L1 (Hsa)
